Organism: Homo sapiens
Source: Enrichr library HuBMAP ASCT plus B augmented w RNAseq Coexpression
Set type: marker genes of a cell type
Resource: https://hubmapconsortium.github.io/ccf-asct-reporter/

Genes (93):
ACSM2A, ACSM2B, ACSM5P1, AFM, AGXT2, ALDOB, ANKRD26P2, AQP2, ATP6V1G3, BHMT, BSND, CASR, CDH16, CLDN16, CTSL3P, CYP17A1, CYP4A11, CYP4F3, DAO, DEFB1, DPYS, EDDM3A, F11, FCAMR, FMO1,
FXYD2, FXYD4, GBA3, GC, GPRC6A, GSTA1, GSTA2, HAO2, HGD, HNF1B, KCNJ15, KCNJ16, KIF18BP1, KL, KNG1, LPA, MIOX, MROH2B, NAT8, NAT8B, NPHS1, NPHS2, NR1H4, OR2T10, PAH,
PKHD1, PLG, PRODH2, SCTR, SEMG2, SERPINA4, SLC12A1, SLC13A1, SLC13A2, SLC17A1, SLC17A3, SLC17A4, SLC22A12, SLC22A2, SLC22A24, SLC22A6, SLC22A7, SLC22A8, SLC28A1, SLC2A2, SLC34A1, SLC3A1, SLC5A8, SLC6A13, SLC6A18,
SLC6A19, SLC7A13, SLC7A9, SPACA1, SPATA31D2P, TINAG, TMEM174, TMEM207, TMEM72, TRPC7, UGT1A9, UGT2A3, UGT2B26P, UGT2B7, UGT3A1, UMOD, UPB1, UPP2

Gene set: Cortical Thick Ascending Limb Cell (id:138)
